# aminophospholipid transport

Organism: Macaca mulatta
Source: Gene Ontology annotations
Aspect: biological process
Evidence codes: IEA electronic annotation

The directed movement of aminophospholipids into, out of or within a cell, or between cells, by means of some agent such as a transporter or pore. Aminophospholipids contain phosphoric acid as a mono- or diester and an amino (NH2) group.

Genes annotated directly: involved in, IEA (4):
ATP8B1, CDC50B, SCARB2, CDC50A

Further genes annotated to more specific terms (3):
ATP11A, ATP11C, ATP8A1

Identifier: GO:0015917
Parent terms: is a phospholipid transport; is a nitrogen compound transport
Child terms with annotated genes: aminophospholipid translocation (3)
